Compounds and their targets, Probes & Drugs
Organism: Homo sapiens

PD228678: MAPT (biochemical pActivity 4.35); POLB (biochemical pActivity 4.35)
WAY-629385: MAPT (biochemical pActivity 4.35); THRB (biochemical pActivity 6.05)
WAY-389273: MAPT (biochemical pActivity 4.38); ALDH1A1 (biochemical pActivity 4.4); TGR (biochemical pActivity 4.4)
S-Nitroso-N-acetylpenicillamine: MAPT (biochemical pActivity 4.38); NPSR1 (biochemical pActivity 4.6)
PD233126: MAPT (biochemical pActivity 4.38); THRB (biochemical pActivity 8.6)
Tiphenamil: MAPT (biochemical pActivity 4.4)
IEM-1460: MAPT (biochemical pActivity 4.4)
PD101894: MAPT (biochemical pActivity 4.4)
WAY-320019: MAPT (biochemical pActivity 4.4)
WAY-336597: MAPT (biochemical pActivity 4.4)
WAY-298073: MAPT (biochemical pActivity 4.4)
WAY-345414: MAPT (biochemical pActivity 4.4)
PD225943: MAPT (biochemical pActivity 4.4)
PD226790: MAPT (biochemical pActivity 4.4)
PD226801: MAPT (biochemical pActivity 4.4)
PD226951: MAPT (biochemical pActivity 4.4)
PD227012: MAPT (biochemical pActivity 4.4)
PD228606: MAPT (biochemical pActivity 4.4)
PD229896: MAPT (biochemical pActivity 4.4)
PD230171: MAPT (biochemical pActivity 4.4)
PD230392: MAPT (biochemical pActivity 4.4)
PD230917: MAPT (biochemical pActivity 4.4)
PD232282: MAPT (biochemical pActivity 4.4)
PD232795: MAPT (biochemical pActivity 4.4)
UNDECYLENIC ACID: MAPT (biochemical pActivity 4.4); ABCC4 (cellular pActivity 4.19); CAPN1 (other)
WAY-359600: MAPT (biochemical pActivity 4.4); ALDH1A1 (biochemical pActivity 4.4); AGER (biochemical pActivity 7.11)
WAY-340388: MAPT (biochemical pActivity 4.4); ALDH1A1 (biochemical pActivity 4.95); TGR (biochemical pActivity 5.4)
HA-966: MAPT (biochemical pActivity 4.4); APEX1 (biochemical pActivity 4.4)
WAY-358871: MAPT (biochemical pActivity 4.4); F2 (biochemical pActivity 6.53); TGR (biochemical pActivity 4.55)
HEDTA: MAPT (biochemical pActivity 4.4); FBA (biochemical pActivity 4.35)
Arazine: MAPT (biochemical pActivity 4.4); FFP (biochemical pActivity 4.25); EPHX2 (biochemical pActivity 5.69)
PD227233: MAPT (biochemical pActivity 4.4); FTL (biochemical pActivity 6.05); RXFP1 (biochemical pActivity 4.45)
PD231717: MAPT (biochemical pActivity 4.4); IMPA1 (biochemical pActivity 6.1); RXFP1 (biochemical pActivity 5.5)
PENITREM A: MAPT (biochemical pActivity 4.4); KCNMA1 (blocker; biochemical pActivity 8.19)
TRANYLCYPROMINE SULFATE: MAPT (biochemical pActivity 4.4); KDM4E (biochemical pActivity 4.4); HPGD (biochemical pActivity 4.4)
PD246676: MAPT (biochemical pActivity 4.4); KDM4E (biochemical pActivity 4.6)
METHYL DEOXYCHOLATE: MAPT (biochemical pActivity 4.4); KMT2A (biochemical pActivity 4.6); MEN1 (biochemical pActivity 4.6)
PD228776: MAPT (biochemical pActivity 4.4); LMNA (biochemical pActivity 4.55); TP53 (biochemical pActivity 4.8)
PD232785: MAPT (biochemical pActivity 4.4); LMNA (biochemical pActivity 4.7)
PD232338: MAPT (biochemical pActivity 4.4); LMNA (biochemical pActivity 5.15); RXFP1 (biochemical pActivity 4.45)
